actin filament severing
Xenopus tropicalis, Gene Ontology annotations

The process in which an actin filament is broken down into smaller filaments.

Identifier: GO:0051014
Synonyms: F-actin severing
Parent terms: is a actin filament-based process
Child terms with annotated genes: actin filament debranching (2)
Aspect: biological process
Evidence codes: IBA biological aspect of ancestor; IEA electronic annotation

Genes annotated directly (1):
- gsn (gelsolin): acts upstream of or within, IEA | involved in, IBA

Genes annotated directly: involved in, IBA (11):
capg, avil, cfl2, dstn, cfl1, scin, flii, vil1, vill, svil, LOC100496020

Further genes annotated to more specific terms (2):
gmfb gmfg
